GOBP_REGULATION_OF_GONADOTROPIN_SECRETION
Mus musculus, MSigDB 2026.2.Mm, GO biological process

regulation of gonadotropin secretion

Exact source: GO:0032276

Members (19):
- Acvr2a (activin receptor IIA)
- Crh (corticotropin releasing hormone)
- Crhr2 (corticotropin releasing hormone receptor 2)
- Foxl2 (forkhead box L2)
- Gja1 (gap junction protein, alpha 1)
- Gm28040
- Gnaq (guanine nucleotide binding protein, alpha q polypeptide)
- Inha (inhibin alpha)
- Inhba (inhibin beta-A)
- Inhbb (inhibin beta-B)
- Kiss1r (KISS1 receptor)
- Lep (leptin)
- Npvf (neuropeptide VF precursor)
- Oprk1 (opioid receptor, kappa 1)
- Oprm1 (opioid receptor, mu 1)
- Smad4 (SMAD family member 4)
- Tacr2 (tachykinin receptor 2)
- Tacr3 (tachykinin receptor 3)
- Ucn2 (urocortin 2)
